# ZNF670 (zinc finger protein 670)

Organism: Homo sapiens
Source: ChEA3 tissue library, heart
Content: genes co-expressed with the factor in samples of this tissue

Co-expressed genes (300):
ZFP69, PPP1R36, RBAK-RBAKDN, ARPC4-TTLL3, C10orf95, RP11-1012A1.4, TSNAXIP1, INMT-MINDY4, AC002985.3, AC084219.2, PFN4, COP1, LYG1, EHF, ZFP91-CNTF, NOX3, PIWIL4, TSEN2P1, RP1-101G11.2, ZNF846, ALKAL2, PRRG2, IGLV8-61, AC008074.1, ZNF222,
FBXO16, CHURC1-FNTB, CATSPER3, AQP7P3, CRTAM, IGHV5-51, S100A2, CCDC158, NPM2, ASIC4, SKAP1, EXOC3L4, GDPD1, CALCR, EAF2, CEACAM21, KRABD1, LHX9, TSKS, PMF1-BGLAP, ZIM2, ZHX1-C8orf76, DZANK1, ZNF18, ZNF530,
LARP7, CCDC62, SLC9A5, CFAP161, TDRKH, GLT1D1, CAPN14, ZMYND15, IFT54, KIF19, CNTN2, SCGB2B2, MCF2, C8G, WDR49, IL36R, VWA3A, THSD7B, PEX11G, WASHC3, RP11-793H13.10, EFHB, FCRL1, RP5-874C20.8, LIPT2,
ASB9, SAAL1, AURKC, CEP19, PLS1, KIF25, ZNF182, CCDC181, ORC3, RP11-762I7.5, PSME1, ZNF622, AGMO, C1orf54, DMC1, CTD-2027I19.2, BTBD8, CD247, CDKN3, ELL3, ALOX15B, PSME3, NPY5R, PARD6A, CES1P1,
TTC21A, ENTPD3, PLA2G12B, LY86, HAUS8, RBM34, DNAAF11, INTS9, CCDC47, COX7A1, HCST, TREM2, ATOX1, NSMCE2, FAM81B, PACRGL, CD3E, ADAMTS7P1, LRRC27, SPA17, SLC6A12, TMEM39B, B4GALT6, GLMN, MAGOH,
SLC35G1, DLGAP3, DSG1, P2RX4, TMEM63C, PTPN7, DTX2P1, SLC15A1, TMEM217, PRIMPOL, MTMR14, ZNF653, ZNF34, DPH5, MPL, ZFP1, TOP6BL, PCDH19, ANGPTL5, HEXIM2, IMPACT, TSLIG2, GET3, DENND6B, EML6,
CA9, SASS6, INTS8, EBNA1BP2, TSPAN1, TBC1D10C, PRPF4, COX7A2, ZNF223, MORN1, MST1R, ZNF569, KHK, RAD17, IFT74, STX18, LRRC34, NHEJ1, TRAPPC13, SHLD1, UCP1, ACTR5, CDKN2AIP, INTS14, PIP4P2,
RAD51C, ZNF696, RNASEH2B, HROB, ZNF879, TTC13, POLE2, ATP5MF-PTCD1, ZNF45, DPEP2, VIP, WDR25, SMCO4, OCEL1, WSCD2, TMCO6, PSMC3IP, UTP15, EIF1, NUP88, ZNF461, SLC25A3, TRAIP, ZNF410, PSMB7,
FSAF1, FAM149A, HYI, CCNC, ZNF143, GDAP1, ZNF202, UPF2, DCPS, RUNDC3B, SPIN2B, PARP11, FRRS1, CYP7B1, GTF3C3, ZNF225, SH2D2A, CNOT10, CTD-2192J16.17, IL2RB, ZSCAN20, AIMP1, PGPEP1L, RP11-507K12.1, PDE9A,
UBE2K, RP11-343C2.11, ELP3, SNRPD2, SGK2, NSUN6, SETD4, WDR4, NOP10, TMEM87A, ANKDD1A, ZNF346, PAK1IP1, ANO4, TXNRD3, NEK11, RMP64, CRYZ, CD96, ZNF702P, UBE2M, ASIP, MIER1, CLNS1A, NUDT6,
TRNAU1AP, KLHDC9, CCDC18, NMB, KIF17, LRP5L, GFRA2, CENPI, LRIF1, ZBTB14, MUSK, HSPA4, ASB14, MBIP, PPP1R21, ZCWPW1, ZNF707, BIVM-ERCC5, PNPLA4, DUS2, NDUFV2, PSAP, TDRD7, ZNF420, MBD2,
IL18RAP, AMN1, ZNF2, SLC4A1AP, CSDE1, NUP160, CBLL1, TRIM21, PTS, THYN1, S100A6, DIRC3, MSL3, HDDC2, CTD-2583A14.10, RPGRIP1, TFB2M, BEND7, C11orf52, ALKBH3, FXYD6-FXYD2, CFAP36, ETFDH, GMDS, PAK3
